Organism: Candida tropicalis MYA-3404
Source: Gene Ontology annotations
Aspect: biological process
Evidence codes: IEA electronic annotation

Genes annotated directly (3):
- ZCF14 (Zcf14p): acts upstream of or within, IEA
- ZCF17 (Zcf17p): acts upstream of or within, IEA
- ZCF3 (Zcf3p): acts upstream of or within, IEA

Further genes annotated to more specific terms (47):
HMO1, MAC1, FKH2, ERG1, FLO8, ERG11, GDA1, CSH3, HAT2, CYR1, ECM22, TEA1, WOR1, WOR2, GLE1, ZCF13, SOH1, HGC1, MCM1, SUV3, ASH1, CTRG_03210, CDC24, HSL1, UME6,
CTRG_04279, SRV2, HST7, CPH1, IPT1, SWI1, MYO5, HAT1, ZCF30, ZCF27, CPH2, HAL9, VPS11, CDC42, RAP1, STP1, SNF5, MYO2, CDC5, CTA4, YPT72, TEC1

GO term: regulation of growth of unicellular organism as a thread of attached cells
Any process that modulates the frequency, rate or extent of the process in which cells remain attached after division and form thread-like filaments that may penetrate into a solid growth medium.
Identifier: GO:0070784
Parent terms: is a regulation of filamentous growth of a population of unicellular organisms
Regulates: regulates growth of unicellular organism as a thread of attached cells
Child terms with annotated genes: cell growth mode switching, budding to filamentous (14); negative regulation of growth of unicellular organism as a thread of attached cells (10); positive regulation of growth of unicellular organism as a thread of attached cells (21); regulation of pseudohyphal growth (21)
